cell projection (GO:0042995)
Homo sapiens, miEAA, GO Annotations indirect mature

microRNAs (784):
hsa-miR-548as-3p, hsa-miR-6823-5p, hsa-miR-10a-5p, hsa-miR-647, hsa-miR-4262, hsa-miR-3616-5p, hsa-miR-6887-5p, hsa-let-7g-3p, hsa-miR-657, hsa-miR-6844, hsa-miR-106a-3p, hsa-miR-548av-5p, hsa-miR-548ak, hsa-miR-4308, hsa-miR-1225-3p, hsa-miR-6878-5p, hsa-miR-29a-5p, hsa-miR-4687-3p, hsa-miR-2392, hsa-miR-938, hsa-miR-6856-5p, hsa-miR-1251-3p, hsa-miR-4753-3p, hsa-miR-4795-5p, hsa-miR-193b-3p,
hsa-miR-302a-3p, hsa-miR-6780a-5p, hsa-miR-192-5p, hsa-miR-4649-3p, hsa-miR-4768-3p, hsa-miR-6081, hsa-miR-130b-3p, hsa-miR-4632-5p, hsa-miR-17-5p, hsa-miR-4719, hsa-miR-1207-3p, hsa-miR-638, hsa-miR-4645-3p, hsa-miR-6791-3p, hsa-miR-6807-5p, hsa-miR-3614-3p, hsa-miR-1298-5p, hsa-miR-4775, hsa-miR-4446-3p, hsa-miR-192-3p, hsa-miR-302b-5p, hsa-miR-7843-3p, hsa-miR-548au-5p, hsa-miR-516b-5p, hsa-miR-197-5p,
hsa-miR-3622a-5p, hsa-miR-377-5p, hsa-miR-330-3p, hsa-miR-5683, hsa-miR-4680-3p, hsa-miR-9-5p, hsa-miR-4418, hsa-miR-3155a, hsa-miR-4494, hsa-miR-30c-1-3p, hsa-miR-3689d, hsa-miR-512-5p, hsa-miR-143-3p, hsa-miR-6783-3p, hsa-miR-632, hsa-miR-608, hsa-miR-4294, hsa-miR-6816-5p, hsa-miR-7847-3p, hsa-miR-4429, hsa-miR-6809-3p, hsa-miR-939-3p, hsa-miR-4771, hsa-miR-656-3p, hsa-miR-4492,
hsa-miR-92b-3p, hsa-miR-665, hsa-miR-1224-3p, hsa-miR-1287-5p, hsa-miR-200c-3p, hsa-miR-548h-3p, hsa-miR-5001-5p, hsa-miR-3189-3p, hsa-miR-548z, hsa-miR-4496, hsa-miR-5692a, hsa-miR-6754-5p, hsa-miR-3670, hsa-miR-373-3p, hsa-miR-7154-3p, hsa-miR-4705, hsa-miR-5787, hsa-miR-6893-3p, hsa-miR-302c-5p, hsa-miR-6758-5p, hsa-miR-211-3p, hsa-miR-122-5p, hsa-miR-552-5p, hsa-miR-3160-5p, hsa-miR-4725-5p,
hsa-miR-6884-5p, hsa-miR-744-5p, hsa-miR-103a-3p, hsa-miR-367-3p, hsa-miR-144-3p, hsa-miR-4758-5p, hsa-miR-4801, hsa-miR-8485, hsa-miR-509-3-5p, hsa-miR-3175, hsa-miR-1250-3p, hsa-miR-203a-5p, hsa-miR-510-5p, hsa-miR-4750-3p, hsa-miR-873-5p, hsa-miR-18b-5p, hsa-miR-4766-5p, hsa-miR-4681, hsa-miR-892a, hsa-miR-6752-3p, hsa-miR-3660, hsa-miR-650, hsa-miR-339-5p, hsa-miR-4426, hsa-miR-5696,
hsa-miR-125a-5p, hsa-miR-4423-3p, hsa-miR-22-3p, hsa-miR-6735-5p, hsa-miR-4531, hsa-miR-450a-1-3p, hsa-miR-579-3p, hsa-miR-4768-5p, hsa-miR-216a-5p, hsa-miR-301b-5p, hsa-miR-1231, hsa-miR-6842-3p, hsa-miR-3606-3p, hsa-miR-548d-5p, hsa-miR-4647, hsa-miR-4691-3p, hsa-miR-423-3p, hsa-miR-652-3p, hsa-miR-21-3p, hsa-miR-1272, hsa-miR-149-3p, hsa-miR-543, hsa-miR-552-3p, hsa-miR-6879-5p, hsa-miR-19a-3p,
hsa-miR-1260b, hsa-miR-381-3p, hsa-miR-5011-5p, hsa-miR-199a-5p, hsa-miR-3911, hsa-miR-6755-5p, hsa-miR-4763-3p, hsa-miR-4452, hsa-miR-568, hsa-miR-4680-5p, hsa-miR-4731-3p, hsa-miR-548as-5p, hsa-miR-149-5p, hsa-miR-6849-3p, hsa-miR-411-5p, hsa-miR-7843-5p, hsa-miR-520a-5p, hsa-miR-4728-5p, hsa-miR-196a-3p, hsa-miR-4307, hsa-miR-4529-5p, hsa-miR-212-5p, hsa-miR-4441, hsa-miR-346, hsa-miR-548ay-5p,
hsa-miR-762, hsa-miR-4710, hsa-miR-559, hsa-miR-6747-3p, hsa-miR-493-5p, hsa-miR-106b-5p, hsa-miR-489-3p, hsa-miR-7-5p, hsa-miR-4701-5p, hsa-miR-96-5p, hsa-miR-4463, hsa-miR-30c-2-3p, hsa-miR-4762-5p, hsa-miR-4639-5p, hsa-miR-6889-5p, hsa-miR-7856-5p, hsa-miR-1281, hsa-miR-3132, hsa-miR-155-5p, hsa-miR-3188, hsa-miR-520b-3p, hsa-miR-548am-5p, hsa-miR-155-3p, hsa-miR-374a-5p, hsa-miR-370-3p,
hsa-miR-6885-5p, hsa-miR-7113-3p, hsa-miR-6762-3p, hsa-miR-4670-5p, hsa-let-7f-5p, hsa-miR-130a-5p, hsa-miR-3671, hsa-miR-3158-5p, hsa-miR-3975, hsa-miR-4802-3p, hsa-miR-508-5p, hsa-miR-329-3p, hsa-miR-24-3p, hsa-miR-215-5p, hsa-miR-335-3p, hsa-miR-767-3p, hsa-miR-548c-3p, hsa-miR-382-5p, hsa-miR-548ae-5p, hsa-miR-7152-3p, hsa-miR-2355-5p, hsa-miR-4749-5p, hsa-miR-6792-3p, hsa-miR-515-5p, hsa-miR-708-5p,
hsa-miR-670-3p, hsa-miR-8054, hsa-miR-4779, hsa-miR-3913-5p, hsa-miR-513a-3p, hsa-miR-4472, hsa-miR-4270, hsa-miR-7162-3p, hsa-miR-7108-5p, hsa-miR-6740-3p, hsa-miR-6873-3p, hsa-miR-4430, hsa-miR-129-5p, hsa-miR-141-3p, hsa-miR-615-3p, hsa-miR-193a-3p, hsa-miR-548s, hsa-miR-6512-5p, hsa-miR-26a-2-3p, hsa-miR-1286, hsa-miR-1914-3p, hsa-miR-3622a-3p, hsa-miR-519d-3p, hsa-miR-5196-3p, hsa-miR-3941,
hsa-miR-548f-5p, hsa-miR-27b-3p, hsa-miR-1295b-5p, hsa-miR-5190, hsa-miR-4733-3p, hsa-miR-3160-3p, hsa-miR-3675-5p, hsa-miR-548d-3p, hsa-miR-769-5p, hsa-miR-4433a-3p, hsa-miR-4653-3p, hsa-miR-1322, hsa-miR-3620-5p, hsa-miR-8085, hsa-miR-7160-5p, hsa-miR-5010-3p, hsa-miR-421, hsa-miR-106a-5p, hsa-miR-33a-3p, hsa-miR-766-5p, hsa-miR-186-5p, hsa-miR-181a-5p, hsa-miR-6835-3p, hsa-miR-6892-3p, hsa-miR-1257,
hsa-miR-5571-5p, hsa-miR-384, hsa-miR-100-5p, hsa-miR-520c-3p, hsa-miR-766-3p, hsa-miR-7106-5p, hsa-miR-6516-5p, hsa-miR-6777-5p, hsa-miR-6818-5p, hsa-miR-483-3p, hsa-miR-4272, hsa-miR-6780b-3p, hsa-miR-627-5p, hsa-miR-4791, hsa-miR-3201, hsa-miR-3123, hsa-miR-6086, hsa-miR-4518, hsa-miR-2682-5p, hsa-miR-153-3p, hsa-miR-3677-5p, hsa-miR-4498, hsa-miR-6165, hsa-miR-765, hsa-miR-376a-5p,
hsa-miR-1273h-5p, hsa-miR-3978, hsa-miR-519a-3p, hsa-miR-4477a, hsa-miR-3689b-3p, hsa-miR-4755-3p, hsa-miR-218-5p, hsa-miR-4738-3p, hsa-miR-6847-3p, hsa-miR-4434, hsa-miR-4733-5p, hsa-miR-1538, hsa-miR-3065-3p, hsa-miR-6829-3p, hsa-miR-4480, hsa-miR-301a-5p, hsa-miR-217-5p, hsa-miR-6509-3p, hsa-miR-4722-5p, hsa-miR-3942-3p, hsa-miR-363-3p, hsa-miR-92a-1-5p, hsa-miR-101-3p, hsa-miR-4446-5p, hsa-miR-526b-3p,
hsa-miR-8077, hsa-miR-509-5p, hsa-miR-7855-5p, hsa-miR-4656, hsa-miR-181c-5p, hsa-miR-4485-5p, hsa-miR-645, hsa-miR-3163, hsa-miR-4687-5p, hsa-miR-16-5p, hsa-miR-3662, hsa-miR-6499-3p, hsa-miR-1912-3p, hsa-miR-1180-3p, hsa-miR-20b-5p, hsa-miR-4781-3p, hsa-miR-4786-5p, hsa-miR-6791-5p, hsa-miR-3191-5p, hsa-miR-30b-3p, hsa-miR-6832-5p, hsa-miR-3122, hsa-miR-328-3p, hsa-miR-95-5p, hsa-miR-4488,
hsa-miR-3118, hsa-miR-302d-3p, hsa-miR-3152-3p, hsa-miR-296-3p, hsa-miR-302f, hsa-miR-548aj-5p, hsa-miR-6804-3p, hsa-miR-1587, hsa-miR-4653-5p, hsa-miR-6825-5p, hsa-miR-6832-3p, hsa-miR-4481, hsa-miR-4747-5p, hsa-miR-6815-5p, hsa-miR-200a-5p, hsa-miR-1292-5p, hsa-miR-6875-3p, hsa-miR-520d-5p, hsa-miR-10b-5p, hsa-miR-486-3p, hsa-miR-324-5p, hsa-miR-1301-3p, hsa-miR-4435, hsa-miR-4524b-3p, hsa-miR-4789-5p,
hsa-miR-105-5p, hsa-miR-302d-5p, hsa-miR-3178, hsa-miR-744-3p, hsa-miR-7106-3p, hsa-miR-548ah-5p, hsa-miR-6840-3p, hsa-miR-29a-3p, hsa-miR-5089-5p, hsa-miR-4668-5p, hsa-miR-520d-3p, hsa-miR-492, hsa-miR-378g, hsa-miR-501-5p, hsa-miR-651-3p, hsa-miR-3200-3p, hsa-miR-376c-3p, hsa-miR-3196, hsa-miR-4292, hsa-miR-190a-3p, hsa-miR-584-3p, hsa-miR-548o-5p, hsa-miR-3180-5p, hsa-miR-199a-3p, hsa-miR-525-5p,
hsa-miR-26a-1-3p, hsa-miR-618, hsa-miR-6894-5p, hsa-miR-1260a, hsa-miR-495-5p, hsa-miR-3127-3p, hsa-miR-6828-5p, hsa-miR-6802-5p, hsa-miR-4436b-3p, hsa-miR-548av-3p, hsa-miR-532-3p, hsa-miR-6867-5p, hsa-miR-3121-3p, hsa-miR-548ar-5p, hsa-miR-6777-3p, hsa-miR-26a-5p, hsa-miR-6828-3p, hsa-miR-1207-5p, hsa-miR-4422, hsa-miR-548ap-5p, hsa-miR-612, hsa-miR-4675, hsa-miR-1237-5p, hsa-miR-548az-5p, hsa-miR-142-5p,
hsa-miR-2277-5p, hsa-miR-6871-3p, hsa-miR-940, hsa-miR-4699-5p, hsa-miR-369-3p, hsa-miR-6807-3p, hsa-miR-6731-5p, hsa-miR-6866-3p, hsa-miR-3622b-5p, hsa-miR-3119, hsa-miR-106b-3p, hsa-miR-588, hsa-miR-619-5p, hsa-miR-548c-5p, hsa-miR-4524a-3p, hsa-miR-107, hsa-miR-328-5p, hsa-miR-548k, hsa-miR-6506-5p, hsa-miR-4505, hsa-miR-6720-5p, hsa-miR-4695-5p, hsa-miR-548l, hsa-miR-23a-3p, hsa-miR-514a-3p,
hsa-miR-4526, hsa-miR-320a-3p, hsa-miR-130b-5p, hsa-miR-186-3p, hsa-miR-548bb-3p, hsa-miR-18a-5p, hsa-miR-6783-5p, hsa-miR-513c-3p, hsa-miR-15a-3p, hsa-miR-4648, hsa-miR-4470, hsa-miR-3937, hsa-miR-2467-5p, hsa-miR-6516-3p, hsa-miR-3689c, hsa-miR-4455, hsa-miR-6799-5p, hsa-miR-490-3p, hsa-miR-6513-5p, hsa-miR-3120-3p, hsa-miR-494-3p, hsa-miR-5694, hsa-miR-455-3p, hsa-miR-3144-3p, hsa-miR-8069,
hsa-miR-548g-5p, hsa-miR-7114-3p, hsa-miR-6503-5p, hsa-miR-4471, hsa-miR-200a-3p, hsa-miR-34b-5p, hsa-miR-4735-3p, hsa-miR-3121-5p, hsa-miR-652-5p, hsa-miR-4793-5p, hsa-miR-145-5p, hsa-miR-1285-3p, hsa-miR-4684-3p, hsa-miR-128-3p, hsa-miR-6826-5p, hsa-miR-7854-3p, hsa-miR-548w, hsa-miR-6504-3p, hsa-miR-663b, hsa-miR-4756-3p, hsa-miR-6511b-3p, hsa-miR-1321, hsa-miR-449c-5p, hsa-miR-5701, hsa-miR-1180-5p,
hsa-miR-2909, hsa-miR-494-5p, hsa-miR-4756-5p, hsa-miR-1233-3p, hsa-miR-4741, hsa-miR-661, hsa-miR-20a-3p, hsa-miR-605-5p, hsa-miR-204-5p, hsa-miR-4662b, hsa-miR-3672, hsa-miR-4793-3p, hsa-miR-642b-5p, hsa-miR-4723-3p, hsa-miR-514b-3p, hsa-miR-130a-3p, hsa-miR-4288, hsa-miR-329-5p, hsa-miR-520e-3p, hsa-miR-519e-5p, hsa-miR-8059, hsa-miR-1245b-3p, hsa-miR-3187-5p, hsa-miR-3652, hsa-miR-607,
hsa-miR-548h-5p, hsa-miR-197-3p, hsa-miR-7974, hsa-miR-1909-3p, hsa-miR-17-3p, hsa-miR-6817-3p, hsa-miR-490-5p, hsa-let-7a-2-3p, hsa-miR-134-5p, hsa-miR-4478, hsa-miR-3658, hsa-miR-4487, hsa-miR-219b-3p, hsa-miR-6769b-3p, hsa-miR-664b-3p, hsa-miR-377-3p, hsa-miR-93-5p, hsa-miR-6885-3p, hsa-let-7e-5p, hsa-miR-6865-5p, hsa-miR-205-5p, hsa-miR-4436b-5p, hsa-miR-5087, hsa-miR-181b-5p, hsa-miR-6722-3p,
hsa-miR-511-3p, hsa-miR-6864-3p, hsa-miR-603, hsa-miR-379-5p, hsa-miR-124-3p, hsa-miR-221-3p, hsa-miR-4706, hsa-miR-185-5p, hsa-miR-32-3p, hsa-miR-3913-3p, hsa-miR-718, hsa-miR-148a-5p, hsa-miR-21-5p, hsa-miR-6512-3p, hsa-miR-4758-3p, hsa-miR-484, hsa-miR-5189-5p, hsa-miR-486-5p, hsa-miR-4697-5p, hsa-miR-4745-5p, hsa-let-7b-5p, hsa-miR-6756-3p, hsa-miR-7703, hsa-miR-889-5p, hsa-miR-3140-3p,
hsa-miR-6886-3p, hsa-miR-7109-5p, hsa-miR-4761-3p, hsa-miR-1302, hsa-miR-4682, hsa-miR-3194-5p, hsa-miR-3180-3p, hsa-miR-1238-5p, hsa-miR-214-3p, hsa-miR-345-3p, hsa-miR-548i, hsa-miR-3612, hsa-miR-558, hsa-miR-3529-5p, hsa-miR-6808-5p, hsa-miR-548x-5p, hsa-miR-6785-5p, hsa-miR-6829-5p, hsa-miR-6788-5p, hsa-miR-924, hsa-miR-3685, hsa-miR-3200-5p, hsa-miR-3688-3p, hsa-miR-127-5p, hsa-miR-4533,
hsa-miR-3155b, hsa-miR-1296-5p, hsa-miR-3929, hsa-miR-3183, hsa-miR-6883-5p, hsa-miR-548b-5p, hsa-miR-5196-5p, hsa-miR-4714-3p, hsa-miR-574-5p, hsa-miR-6728-3p, hsa-miR-18a-3p, hsa-miR-5590-3p, hsa-miR-6730-3p, hsa-miR-190b-5p, hsa-miR-93-3p, hsa-miR-4258, hsa-miR-4635, hsa-miR-2681-3p, hsa-miR-6719-3p, hsa-miR-767-5p, hsa-miR-25-3p, hsa-miR-298, hsa-miR-548aq-5p, hsa-miR-5582-5p, hsa-miR-1827,
hsa-miR-6854-5p, hsa-miR-6893-5p, hsa-miR-4780, hsa-miR-372-3p, hsa-miR-942-3p, hsa-miR-370-5p, hsa-miR-4693-3p, hsa-miR-623, hsa-miR-4477b, hsa-miR-520a-3p, hsa-miR-3934-3p, hsa-miR-2115-5p, hsa-miR-301a-3p, hsa-miR-524-5p, hsa-miR-5093, hsa-miR-7112-5p, hsa-miR-6860, hsa-miR-6769a-3p, hsa-miR-3192-5p, hsa-miR-4261, hsa-miR-6793-3p, hsa-miR-302c-3p, hsa-miR-23b-3p, hsa-miR-3140-5p, hsa-miR-6851-5p,
hsa-miR-5008-5p, hsa-miR-425-5p, hsa-miR-505-5p, hsa-miR-3921, hsa-miR-7977, hsa-miR-182-5p, hsa-miR-4528, hsa-miR-6511a-5p, hsa-miR-181d-5p, hsa-miR-1343-3p, hsa-miR-200c-5p, hsa-miR-3609, hsa-miR-3622b-3p, hsa-miR-500a-3p, hsa-miR-32-5p, hsa-miR-30a-5p, hsa-miR-4691-5p, hsa-miR-4709-5p, hsa-miR-92a-3p, hsa-miR-1266-5p, hsa-miR-146a-3p, hsa-miR-6795-3p, hsa-miR-548y, hsa-miR-188-5p, hsa-miR-589-3p,
hsa-miR-548bb-5p, hsa-miR-3187-3p, hsa-miR-4734, hsa-miR-6795-5p, hsa-miR-125b-5p, hsa-miR-6716-5p, hsa-miR-6089, hsa-miR-15b-5p, hsa-miR-378a-5p, hsa-miR-874-5p, hsa-miR-548ac, hsa-miR-485-5p, hsa-miR-302e, hsa-miR-4527, hsa-miR-301b-3p, hsa-miR-548ad-5p, hsa-miR-6880-5p, hsa-miR-222-3p, hsa-miR-4642, hsa-miR-7853-5p, hsa-miR-6836-3p, hsa-miR-644a, hsa-miR-3679-3p, hsa-miR-2117, hsa-miR-887-5p,
hsa-miR-1183, hsa-miR-654-3p, hsa-miR-4778-3p, hsa-miR-581, hsa-miR-330-5p, hsa-miR-1-3p, hsa-miR-4447, hsa-miR-4745-3p, hsa-miR-29c-3p, hsa-miR-195-5p, hsa-miR-147a, hsa-miR-7110-3p, hsa-miR-6833-3p, hsa-miR-3180, hsa-miR-4328, hsa-miR-6826-3p, hsa-miR-6734-3p, hsa-miR-6778-3p, hsa-miR-3143, hsa-miR-20a-5p, hsa-miR-103a-2-5p, hsa-miR-548j-5p, hsa-miR-5580-3p, hsa-miR-1910-3p, hsa-miR-3667-3p,
hsa-miR-6074, hsa-miR-4776-3p, hsa-miR-8084, hsa-miR-335-5p, hsa-miR-6779-5p, hsa-miR-429, hsa-miR-3689a-3p, hsa-miR-362-3p, hsa-miR-6872-3p, hsa-miR-4716-5p, hsa-miR-8068, hsa-miR-6134, hsa-miR-548t-5p, hsa-miR-302b-3p, hsa-let-7a-5p, hsa-miR-548a-5p, hsa-miR-383-3p, hsa-miR-3919, hsa-miR-5695, hsa-miR-216b-5p, hsa-miR-4298, hsa-miR-4284, hsa-miR-943, hsa-miR-4516, hsa-miR-3664-3p,
hsa-miR-4739, hsa-miR-183-5p, hsa-miR-34a-3p, hsa-miR-548ab, hsa-miR-34a-5p, hsa-miR-5690, hsa-miR-423-5p, hsa-miR-3926, hsa-miR-211-5p, hsa-miR-5703, hsa-miR-935, hsa-miR-19b-3p, hsa-miR-573, hsa-miR-518c-3p, hsa-miR-6511a-3p, hsa-miR-505-3p, hsa-miR-542-3p, hsa-miR-223-5p, hsa-miR-324-3p, hsa-let-7c-5p, hsa-miR-6847-5p, hsa-miR-519c-3p, hsa-miR-519d-5p, hsa-miR-26b-5p, hsa-miR-1226-3p,
hsa-miR-331-3p, hsa-miR-7851-3p, hsa-miR-152-3p, hsa-miR-1296-3p, hsa-miR-6887-3p, hsa-miR-200b-3p, hsa-miR-29b-3p, hsa-miR-216b-3p, hsa-miR-184
